Osteopetroses
Homo sapiens, Enrichr library Rare Diseases GeneRIF Gene Lists

Set type: genes associated with a disease
Resource: https://www.ncbi.nlm.nih.gov/gene/about-generif

Genes (63):
ACP5, BCL2, CA14, CA2, CA4, CCDC154, CKB, CLCN7, COL1A1, CSF1, CSF1R, CSF2, CSK, CTSK, CYP19A1, DMP1, DYNLL1, ESR1, FAM20C, FERMT3, FKBP10, GAB2, GOT1, GPNMB, IKBKG,
ITGB3, KIF5B, LDHB, LDHC, LDHD, LRP5, LRRK1, MANEAL, MITF, MSX1, NFKB1, ORAI1, OSTM1, PLEK, PLEKHM1, RAG1, RAG2, RELA, RUBCN, SERPINF1, SLC26A1, SLC26A6, SLC29A3, SLC4A4, SLC9A2,
SLC9A3, SLC9A8, SNX10, SRC, TCIRG1, THPO, TNF, TNFRSF11A, TNFRSF11B, TNFSF11, TRAF6, VAV3, VDR
